Gene list: abnormality of the wrist
Species: Homo sapiens
Database: Harmonizome dataset HPO Gene-Disease Associations
Description: Abnormality of the wrist, the structure connecting the hand and the forearm. (Human Phenotype Ontology, HP_0003019)
Link: http://compbio.charite.de/hpoweb/showterm?id=HP:0003019
Set type: phenotype
Association: gene-phenotype associations by mapping disease genes to disease phenotypes
Measurement: association by data aggregation

Genes (84):
- RECQL4 (RecQ like helicase 4)
- NOG (noggin)
- TRPV4 (transient receptor potential cation channel subfamily V member 4)
- TNNI2 (troponin I2, fast skeletal type)
- COMP (cartilage oligomeric matrix protein)
- CYP2R1 (cytochrome P450 family 2 subfamily R member 1)
- ATP7A (ATPase copper transporting alpha)
- GALNS (galactosamine (N-acetyl)-6-sulfatase)
- TBX5 (T-box transcription factor 5)
- CANT1 (calcium activated nucleotidase 1)
- LRP4 (LDL receptor related protein 4)
- EIF2AK3 (eukaryotic translation initiation factor 2 alpha kinase 3)
- LMBR1 (limb development membrane protein 1)
- SHOX (SHOX homeobox)
- FLNB (filamin B)
- BMPR1B (bone morphogenetic protein receptor type 1B)
- DDR2 (discoidin domain receptor tyrosine kinase 2)
- FNBP4 (formin binding protein 4)
- EXT1 (exostosin glycosyltransferase 1)
- RMRP (RNA component of mitochondrial RNA processing endoribonuclease)
- HOXD13 (homeobox D13)
- HOXA13 (homeobox A13)
- AKT1 (AKT serine/threonine kinase 1)
- CHST3 (carbohydrate sulfotransferase 3)
- TBX15 (T-box transcription factor 15)
- SALL4 (spalt like transcription factor 4)
- COL11A2 (collagen type XI alpha 2 chain)
- PITX1 (paired like homeodomain 1)
- KIF22 (kinesin family member 22)
- ESCO2 (establishment of sister chromatid cohesion N-acetyltransferase 2)
- NIN (ninein)
- MATN3 (matrilin 3)
- FGFR3 (fibroblast growth factor receptor 3)
- FLNA (filamin A)
- EXT2 (exostosin glycosyltransferase 2)
- SULF1 (sulfatase 1)
- PIGV (phosphatidylinositol glycan anchor biosynthesis class V)
- MIPOL1 (mirror-image polydactyly 1)
- TPM2 (tropomyosin 2)
- TNNT3 (troponin T3, fast skeletal type)
- NOTCH2 (notch receptor 2)
- MYH3 (myosin heavy chain 3)
- MAFB (MAF bZIP transcription factor B)
- COL2A1 (collagen type II alpha 1 chain)
- DYM (dymeclin)
- SLC34A3 (solute carrier family 34 member 3)
- ASXL1 (ASXL transcriptional regulator 1)
- TBX3 (T-box transcription factor 3)
- B3GALT6 (beta-1,3-galactosyltransferase 6)
- ADAMTSL2 (ADAMTS like 2)
- PIEZO2 (piezo type mechanosensitive ion channel component 2)
- EBP (EBP cholestenol delta-isomerase)
- RBM8A (RNA binding motif protein 8A)
- VDR (vitamin D receptor)
- XYLT1 (xylosyltransferase 1)
- EVC2 (EvC ciliary complex subunit 2)
- GJA1 (gap junction protein alpha 1)
- SLC35D1 (solute carrier family 35 member D1)
- FGFR2 (fibroblast growth factor receptor 2)
- CHSY1 (chondroitin sulfate synthase 1)
- GLB1 (galactosidase beta 1)
- MMP2 (matrix metallopeptidase 2)
- SMOC1 (SPARC related modular calcium binding 1)
- EVC (EvC ciliary complex subunit 1)
- IHH (Indian hedgehog signaling molecule)
- PAX3 (paired box 3)
- FBLN1 (fibulin 1)
- GPC3 (glypican 3)
- GDF5 (growth differentiation factor 5)
- POR (cytochrome p450 oxidoreductase)
- MMP14 (matrix metallopeptidase 14)
- WNT7A (Wnt family member 7A)
- TUBB3 (tubulin beta 3 class III)
- GNPTAB (N-acetylglucosamine-1-phosphate transferase subunits alpha and beta)
- SLCO5A1 (solute carrier organic anion transporter family member 5A1)
- ROR2 (ROR family WNT receptor 2)
- HSPG2 (heparan sulfate proteoglycan 2)
- PTH1R (parathyroid hormone 1 receptor)
- OCRL (OCRL inositol polyphosphate-5-phosphatase)
- TNXB (tenascin XB)
- PRG4 (proteoglycan 4)
- CLCN5 (Cl-/H+ antiporter 5)
- PTEN (phosphatase and tensin homolog)
- CYP27B1 (cytochrome P450 family 27 subfamily B member 1)
